TMEM184B
Homo sapiens, Enrichr library BioPlex 2017

Set type: proteins that physically interact with the named protein or belong to its complex
Resource: http://bioplex.hms.harvard.edu/

Genes (18):
- ACIN1 (apoptotic chromatin condensation inducer 1)
- PDCD1 (programmed cell death 1)
- NCBP3 (nuclear cap binding subunit 3)
- CLASRP (CLK4 associating serine/arginine rich protein)
- REN (renin)
- CLEC2D (C-type lectin domain family 2 member D)
- LPAR6 (lysophosphatidic acid receptor 6)
- ZFYVE27 (zinc finger FYVE-type containing 27)
- FPR2 (formyl peptide receptor 2)
- GPR21 (G protein-coupled receptor 21)
- INPPL1 (inositol polyphosphate phosphatase like 1)
- TIMM23 (translocase of inner mitochondrial membrane 23)
- ERGIC3 (ERGIC and golgi 3)
- ABCG8 (ATP binding cassette subfamily G member 8)
- SLC22A9 (solute carrier family 22 member 9)
- YTHDF1 (YTH N6-methyladenosine RNA binding protein F1)
- SNIP1 (Smad nuclear interacting protein 1)
- CCDC9 (coiled-coil domain containing 9)
